OSC19
Homo sapiens, Enrichr library Tissue Protein Expression from ProteomicsDB

Set type: proteins with high abundance in a cell line or tissue by mass spectrometry
Resource: https://www.proteomicsdb.org/

Genes (301):
KRABD1, C1QTNF4, NECAB2, TGFBR2, HLF, KRT26, ZNF577, CEP164, RNF103, NLGN4Y, TAS2R38, NLRC3, HAS1, SNPH, APOBEC3C, RNF223, THAP2, SLC16A3, HLA-DQA2, DNAJB3P, RAB17, LINC02875, CAV2, C8orf76, UBE2U,
ZFY, KCMF1, KRTAP19-5, TAAR2, CNNM1, DLX3, YIPF3, SCN1B, INF2, FADS3, OSR2, ZNF493, SLC43A3, SNAPC2, RFPL1, OAZ1, PDZD9, AUP1, ZNF548, RAPGEF4, ACVR2A, PAQR7, CHRNB4, STK16, GJD2,
NBEAL2, NDNF, KLF15, INSC, FADS2, FAM182A, SEC24B, AMPD1, IL17A, SCD, NT5DC2, INSM1, RARB, ZNF266, NF1, SYVN1, MFNG, F2RL2, BOD1L1, PLPP4, MMD2, C1QTNF8, IL1RAPL2, BTBD8, KCNJ15,
VMP1, DHRS12, ZNF805, PKP2, KLHL6, SPSB3, MLX, NPAS4, SYNE2, INTS11, H3-5, IL31, IFNB1, PRPF8, NARF, CATR1, SEC24C, DMRTA1, GMCL2, KLF7, FAM168B, TMEM126A, ATM, HHAT, ACTL7B,
RPAP1, BPIFB2, RTN1, NPPB, DAOA, FAM216A, OR2V1, CLRN2, C22orf15, ZNF37A, AGTPBP1, TM9SF1, KCNJ12, ZNF619, BTG2, PRDM9, NLGN2, ATP5MC1, CLDN9, CIBAR2, GPR119, RPL13A, TMEM200B, DSE, ADAMTS8,
FGFR3, TBC1D9B, SLC38A2, SPANXN4, NKX2-3, TEX13A, DPAGT1, LINC01546, TMEM168, GATA5, ZNF20, HOXC12, MAGEB10, P3H4, OR14C36, ZER1, GRINA, ZNF543, WNT3, TEC, KDM4E, ANKRD20A4P, MR1, DNAH8, ARCN1,
SLC61A1, SLC16A2, CFAP90, MAFIP, HSFX1, MEST, CER1, YIPF4, ITM2B, TACSTD2, DNAJC18, NAA60, TMEM209, DZIP1L, SIK1, USE1, KLF11, SUSD6, SYCE1L, FADS1, PKD1L3, OR56A1, ZNF367, DLAT, TCTN1,
GAB4, ASIC4, AKIP1, PITX1, MICA, GOLT1A, BIK, GABRG3, TMPRSS9, LINC00470, PGM3, SLC25A29, CCDC26, LIPM, SLC15A4, ATXN10, KRT79, FAM186A, ADCY3, DYTN, KITLG, PAX6, EPHA7, LCE3D, ZNF627,
GPRC6A, HHEX, TM7SF2, ITGB4, ANKRD22, DUSP13B, TLCD1, CDK3, PRRX2, CELA1, CDH19, SSX2, CLDN1, STEAP1B, RIN1, GRIK4, G6PC3, ZNF675, ZFP3, KCNMB4, ZC3H11D, DNAAF8, GPN1, MYB, PTAR1,
SEC16A, HLA-DMA, KDELR3, GRK3, CCNQ, SLC25A41, EVI2A, ART5, C1QTNF12, NXPH4, BEX5, PTCHD1, MYH14, ETV7, FOXI1, HOXA2, TESK2, SPATS1, ISYNA1, NBEAL1, HCFC1R1, PRR7, SAXO1, GPR160, ZMPSTE24,
PVRIG, ARHGEF16, DDX11, PARVA, MMP14, TNFRSF11A, DCSTAMP, POLH, OR10G2, C8orf17, GGCX, PDHB, ZMYND10, UNC93B1, BMP7, CTAG2, DEFB112, NAMPT, YIF1B, TAC1, TM9SF2, AFF4, PROX2, ZNF83, OR7D4,
NPBWR2, JAG2, CD1D, ETNK2, PGAP2, PPP1R27, PILRB, OR8K3, BTG1, OR6J1, RIT2, FAM151B, SCN2B, CDS2, SIX6, NHLRC1, PROP1, SLC44A3, POU3F2, CCNJ, SLC30A5, ALG12, OR2B2, SRPRA, TMEM125,
SHPRH
